Organism: Mus musculus
Source: PathWhiz, Enrichment Map gene sets
Note: members projected from human orthologs

Genes (25):
Adra1a Atp1a1 Atp1a2 Atp1a3 Atp1b1 Atp1b2 Atp1b3 Cacna1a Cacna2d2 Cacnb1 Chrna4 Chrnb2 Drd1 Grin1 Grin2a Htr1a Kcnd2 Oprm1 Pcsk2 Pomc Scn10a Scn1b Slc6a2 Slc6a3 Slc6a4

Pathway: Prilocaine Action Pathway
Identifier: PW000407
